Organism: Mus musculus
Source: miEAA, miRTarBase mature

microRNAs (15):
mmu-miR-129-1-3p mmu-miR-129-2-3p mmu-miR-129-5p mmu-miR-188-3p mmu-miR-201-5p mmu-miR-3057-3p mmu-miR-3064-5p mmu-miR-3085-3p mmu-miR-3087-3p mmu-miR-3108-5p mmu-miR-3470b mmu-miR-3572-3p mmu-miR-377-3p mmu-miR-380-3p mmu-miR-873a-5p

microRNA set: Mob3c
